# Hand Strength

Organism: Homo sapiens
Source: Harmonizome dataset dbGAP Gene-Trait Associations
Set type: trait
Association: gene-trait associations curated from genetic association studies
Measurement: genetic association by data aggregation from genome-wide association and other genetic association studies

disease cluster belonging to disease group aging (Genetic Association Database)

Genes (10):
- AFF2 (ALF transcription elongation factor 2)
- GALNT17 (polypeptide N-acetylgalactosaminyltransferase 17)
- PCDH15 (protocadherin related 15)
- SETBP1 (SET binding protein 1)
- CLHC1 (clathrin heavy chain linker domain containing 1)
- PDZRN4 (PDZ domain containing ring finger 4)
- CSMD1 (CUB and Sushi multiple domains 1)
- ATRNL1 (attractin like 1)
- TTLL1 (TTL family tubulin polyglutamylase complex subunit L1)
- OLFM3 (olfactomedin 3)
